positive regulation of neutrophil migration
Bos taurus, Gene Ontology annotations

Any process that activates or increases the frequency, rate or extent of neutrophil migration.

Identifier: GO:1902624
Synonyms: up regulation of neutrophil migration; up-regulation of neutrophil migration; upregulation of neutrophil migration
Parent terms: is a positive regulation of leukocyte migration; is a regulation of neutrophil migration
Regulates: positively regulates neutrophil migration
Child terms with annotated genes: positive regulation of neutrophil chemotaxis (8); positive regulation of neutrophil extravasation (2)
Aspect: biological process
Evidence codes: IEA electronic annotation; IMP mutant phenotype; ISS sequence or structural similarity

Genes annotated directly (4):
- FUT4 (fucosyltransferase 4): involved in, IEA; ISS
- FUT7 (fucosyltransferase 7): involved in, ISS
- NCKAP1L (NCK associated protein 1 like): involved in, IEA
- TMSB4 (thymosin beta-4-like): involved in, IMP (happens during cellular response to glucocorticoid stimulus) PMID:10581087

Further genes annotated to more specific terms (8):
C1QBP, CD74, CD99, DNM1L, IL23A, MCU, RAC1, RIPOR2
